Disease: inflammatory bowel disease 16
Species: Rattus norvegicus
Database: Alliance of Genome Resources disease annotations
Description: An inflammatory bowel disease that has material basis in variation in the chromosome region 9q32.
Identifier: DOID:0110896
Synonyms: IBD16
Parent terms: is a monogenic disease; is a inflammatory bowel disease
Evidence codes: IEA electronic annotation

Associated genes (1):
- Tnfsf15 (TNF superfamily member 15): implicated via orthology, IEA based on Tnfsf15 (Mmu)
